PMC4431731-pgen.1005211.s002.xlsx-ERG HAPLOINSUFFICIENCY-Unnamed 2 ERG
Homo sapiens, Enrichr library Rummagene transcription factors

Study: PMC4431731
Set type: gene sets mined from supplementary tables of open-access papers
Resource: https://rummagene.com/

Genes (19):
ADRB2, ATF3, CCDC92, CD69, CLDN5, COL5A1, CXCL1, CXCL2, CXCL3, HNF4A, IGF2R, LOXL1, LRRN3, OTOS, PER1, ROR2, SLC27A2, SOCS2, SPHK1
